Transcription factor: SPIB (Spi-B transcription factor) (part 2 of 2)
Species: Homo sapiens
Database: TFLink, small- and large-scale evidence

Targets, continued:
SACM1L, FASTK, DPP4, GCAT, IQUB, SPATA2, CDC7, STRADA, LRRC8D, PIGF, RAB39A, ADGRD2, BIRC3, GRK3, WARS1, NDUFS6, CKAP2, RSL24D1, TPRN, PAK1, OTUD4, CNTN4, DCTPP1, TUBA4B, ARL6IP6,
MGLL, ACSBG2, CCL4L1, POLR1A, UBE3D, MYL11, FLYWCH1, ARPC4, RPS6KA1, PDCD10, CD3G, AKT2, LPAR5, TEX9, MAF1, LEFTY2, ZCWPW1, FBLN7, RPL37, YIPF2, ILRUN, NGDN, MYO1G, PLEKHG7, TPPP3,
TMEM222, ZDHHC17, MTMR14, MYO15A, RANBP9, ZNF277, POLD1, RRM2B, RHBDF2, ZDHHC7, DMWD, MIGA2, RFX5, KLC1, KIF13A, OXSR1, LAMP3, CNTFR, MUC13, PRDM2, EXOC7, MAP4K3, SPPL2A, HTR1A, CLTB,
STAC3, IFRD1, EFHB, ABCC12, EML6, FUNDC2, NABP2, FAM219B, BPTF, TMEM185B, UBAP2L, RHOQ, KRTCAP2, ADAMTS9, ZCCHC2, SMG7, SLC35B2, RPS19BP1, IL4R, CEP57, SHOC1, MARCOL, POLR1C, IKZF2, ZNF888,
RUNDC3B, RNF44, CENPL, EXD3, PRR14L, COQ10A, IL2RB, TNPO1, PIF1, COA8, DUSP6, NIN, NRBF2, SIGLEC7, POLR1B, CD52, SEC24D, PGGT1B, CCDC136, CEMIP, ANKRD24, ARFIP1, ENTPD6, DRAM2, DNAJA3,
TRIT1, TRIM16L, CSNK2B, CARD8, PNPLA3, MAP3K13, RPL6, ENPP4, PLEK, SCNN1A, SLC25A37, PSMC4, ITM2C, ZNF25, ENO4, PARP2, AGA, IGF2BP3, TPMT, SH2B3, WDR82, CBL, LETM2, AKAP9, DNM1L,
ATXN7L3B, ERP27, BAG6, ANXA2R, ANK2, LRRC74B, PRIM2, KLHL2, LHFPL5, EFCAB5, ZNF408, BTK, DLST, ZNF117, TICAM2, C8orf33, VAV1, ZBTB25, PPP1CB, MCU, GOLT1B, PRAME, UBC, CD46, LOXHD1,
L3MBTL1, AEBP1, NOL6, HTR5A, ADIPOR2, TGIF2-RAB5IF, HOMER1, APOBEC3B, TAL2, LY86, NPBWR2, IRF5, VMA12, NSUN6, GPR141, CD14, HHLA2, PIP4P2, CEP192, CETN3, PLA2G4A, RNF220, REV3L, HPCAL1, TBCCD1,
RIBC1, UTP23, PCNX4, CCND2, RAB7A, NDUFAB1, ZNF557, ICAM1, UNC13D, PSMA4, TACC1, ERI2, PHACTR4, RASSF5, P4HA2, AURKAIP1, HMGB1, IGKV3OR2-268, ZSCAN5A, RHOH, FLI1, H3-3A, NAGLU, TMEM60, CYP39A1,
ABT1, PTBP1, SMCO4, TSPAN16, BCAP29, ILF3, MARF1, CEP250, CEACAM20, TXNL4B, RPS12, RPL36A, GABRB2, PPFIA3, PXK, UBE2R2, RNF144B, TRAJ38, ANTXRL, CCDC126, USP31, HYCC2, KLHDC10, DYNLRB2, SPTLC1,
MINDY1, CXCL10, C1RL, IL17C, ATP2B1, PLCL2, EIF5, PSEN2, KIF21A, PDCD1LG2, KLF6, UGT8, SLC33A2, KCNA6, RBAK-RBAKDN, UBR1, ZC3H10, SPRYD3, SH3BP4, MGRN1, TWF1, BSX, ALKBH4, AKAP10, ZFPL1,
LARS2, GPR137B, TIMM17B, KRCC1, SUCLG2, VTA1, C1QTNF6, GPR82, DLG4, TMEM243, HSPE1-MOB4, PEX39, BLZF1, LRRC25, PLOD2, AP1S2, MCAM, NRXN1, CAP1, CYSRT1, CD58, MIOX, CRCP, AZI2, FMC1,
NVL, GM2A, RPE, ARF3, SUGT1, RUFY1, CSE1L, NOP16, PFDN1, MEF2A, CTH, SEC31A, AK4, EIF4B, NAA40, PRKAA1, TXNDC11, METTL23, NFKBIE, ELK4, GOLPH3, ZNF333, TTLL5, EBAG9, MLLT10,
NEURL3, MS4A6A, C12orf57, MFSD8, UFC1, SAMSN1, CNR2, AAAS, FN1, APOBEC2, FRAT2, RP2, MARK4, BYSL, MRPS7, ARL5B, ZNF235, CAMKK1, PTPN12, UPF1, IL1R1, PRPSAP2, STK38L, MIS18BP1, LILRA2,
RPL22, LIMK2, MYBBP1A, GABRA2, SGO1, AK8, A2M, REXO4, PHF23, NIF3L1, PIGT, HMGN5, RBBP6, NBL1, RNF111, IL21R, CD53, TPRG1, AGK, FBH1, MTFR1L, H2AC12, INPP5F, C18orf32, UFD1,
SASS6, KDM7A, GSDME, MTERF3, ZNF564, MEI1, UNC13A, CYB5R1, RPS15, TAGAP, ARF6, MAGEB2, SLC9C2, NEGR1, EFTUD2, RSBN1L, IKBKB, ARIH2, INO80C, SF3B6, GORASP1, FOXJ3, CEP63, NMNAT3, ANKLE1,
MUS81, RGS22, RMI1, PIH1D1, APOC1, CLCN3, ITIH1, NME1, CCSAP, CCNDBP1, CLEC4A, CNTRL, TRAPPC14, MEIKIN, ZNF430, MAP3K11, ST20, SCAMP4, CCDC85B, EIF1AD, YY1AP1, MLST8, GDF15, SLC35E2B, ZNF436,
UBE2E1, ERVK3-1, CCR7, RPS5, CFAP418, BHLHE40, TRDV2, C2CD3, ATP2C1, CCDC88B, DYNLT2, LYPLAL1, SPATA1, NAA38, E2F5, ZNF805, USP28, CUL3, CD37, TENM4, ZKSCAN4, SUPT6H, RRP12, PGAM2, TRIM46,
DLAT, CYB561A3, NUP93, KRTAP20-1, ZGRF1, LDB1, DNTTIP2, RXFP4, MSGN1, SERTAD3, SNX17, SPATA17, ZHX3, SRSF7, ARPC1A, SF3A1, ADGRE3, SRPK1, COA5, PDE4C, SLC22A15, UBE3C, DCAKD, ALPG, DAOA,
BANP, NLN, BLOC1S3, KIAA1614, CCDC186, LY9, PRKD3, TRNT1, POLR2K, BIVM, DGAT2, PPP4R3B, DIS3, FZD5, FUT6, CD22, DDX27, GPR108, TG, CELF2, TSPAN32, LRRK1, ARL3, AP1AR, MEIS1,
PDLIM2, SH2D4B, STOML2, AHSP, CAPN10, STIM1, GGA1, GEMIN5, PRR16, DDX21, CIAO2B, REG4, MGAT3, DNMT1, TARDBP, ATXN2L, ZNF777, PARP16, ERC2, BCKDHA, SPATA24, MILR1, TAF15, NBPF1, SLC27A5,
ANKRD34A, ELF5, RERE, BTG2, ACTA2, TMEFF2, RAB3IL1, TNNI2, GYS1, ATP13A4, NFKBIZ, POLR2H, PARVG, ABI1, CDH17, LANCL1, SCARA5, NUDT17, FUBP1, ZNF227, DARS1, LRRIQ3, SCOC, ANKIB1, STK32C,
FAM89A, AXDND1, CLBA1, MCTS1, ADAMTSL3, RPS6KA5, FAXDC2, NUP85, ALG1L2, SNAPC3, CIAO3, KIAA1143, SEMA4A, RUVBL2, N4BP1, PRPF40B, CERS5, TCL1A, LDHA, SCO1, PTPN6, HLA-DMA, ARRDC2, PCM1, ANKRD16,
RPS19, PYM1, ICAM3, ALOX12B, BKGD, FAM167B, SLCO2B1, FZR1, SUCO, LAG3, HNRNPC, NDUFS3, ZNF566, RMDN2, ABHD11, USP16, TUBGCP3, RPL36A-HNRNPH2, GPR158, CCDC121, RARS1, POLR2G, SPAG8, UBLCP1, CCDC40,
IFITM1, FAM184A, ZNF852, FCHSD2, IL17RC, TTC24, PRX, LST1, CLDND1, DGUOK, LINGO1, STX10, APPL2, C21orf58, MT-ND2, SIGLECL1, COA1, PRR3, DSCAML1, CRIPT, HNRNPH2, PRIM1, PSME3, BCL9L, GRPEL2,
CCDC83, AKIRIN2, TXNL4A, MZT1, IQGAP3, KLHL42, KBTBD4, JSRP1, DNM2, SYNGR4, F9, H1-3, POP1, TRIP4, NCKAP1, PHF2, KICS2, IGLC7, EIF3K, PSMC3IP, TMEM143, STARD3, FBXO30, MLEC, DPYSL2,
CCT5, TATDN1, SAMD4B, LRIG2, KCNH6, L3HYPDH, FBXO28, RASGRP3, HAVCR2, SOCS2, TEDC1, BLK, POLR2E, TMPRSS4, PRKAB2, UPP2, GDF5, SPI1, EIF2B1, TRAJ26, POT1, ZEB2, STOM, GNB1L, ALKBH6,
RNH1, ZMYND8, MMP27, MIDEAS, P2RY6, ANP32B, SLC4A5, TOGARAM1, ADPRS, ZNF280C, KIAA0586, PDE4D, PRUNE1, TXNIP, HJURP, EXOC3L1, BICRAL, KRT8, MCUB, CNOT3, CMKLR1, TIGD4, TREX1, TET2, C14orf93,
VIPAS39, RUSC2, RCSD1, GIT1, CUTA, ARIH2OS, SPOP, PCGF6, RBSN, EAPP, RPS29, TMPRSS13, NCAPD2, PPP4R1, BET1, ARHGDIB, SH2D3C, RASGRP4, COPZ1, MAP3K3, PPIL2, IDI1, ZNF318, PLCD4, CCDC69,
ANKMY2, GPR137C, IL17RE, CNN2, SLC43A1, ZPR1, SVOPL, RTN3, NAA60, LIMD1, TMEM131L, EED, EPDR1, RTN4, KLHDC9, SPOUT1, MAPK6, CPED1, MARCHF3, GRK6, CUTC, ARID3B, IRF2BP1, TPP2, SYK,
NCAPH, LSM4, MTHFD2, ENDOD1, TLR7, TCF4, GALNT6, SOCS3, LRRC8E, FRMD4B, AMACR, SCG3, ADAT3, ERMARD, LGALS12, TMEM258, P3H3, NAGPA, MRPL33, POLR2L, PER1, CFAP92, ASH2L, INKA2, SERPINF1,
LIPN, COMMD1, MAN2A2, RPL15, DDX54, FBXL8, SORD, IL23R, CENPE, TAPBPL, CDCA3, CD5, ERBB2, MYO5B, ACAP2, NIBAN3, SLC38A12, USP42, CREB3, SLC8B1, PFDN4, GOLIM4, MED4, MRPL18, RNF168,
GTF2F2, PDZD11, UTP18, SBDS, TUSC2, SLC7A7, LNPEP, BANF1, WDFY4, CYP3A7, FUCA1, PPIP5K2, ZFAND6, CBX3, COPS4, ESYT1, SLC35B3, BCAT2, CD84, SLC25A34, TRAFD1, TRIM2, EHMT1, ZNF473, MATCAP2,
SUV39H2, ABCA6, SPRYD4, TOP3A, FAS, APOL3, C1orf35, TRAIP, MCRIP2, MARCKSL1, LRRC1, ZBTB48, CAMP, EML2, ADAM28, YTHDF3, PIH1D2, KIZ, TANK, CPSF7, IL3, UROS, EIF5B, NFKB1, FAM187A,
MAPK8IP2, RPLP0, TBC1D16, RUNX1, CYB5R5, ANP32A, TMEM45A, DENND1C, RNF10, GATA6, ITPRIPL1, VPS50, TRIM71, IGKV1D-43, CCM2, JAK2, STAP1, IFIH1, GIPC2, NUP42, CCDC137, SMARCA2, TFG, KCNQ5, UBXN8,
SLA, ITGA7, FAM228B, SMAD3, PHB2, PIK3R4, SNX25, CENPN, ZC3H7A, CSK, FCRL3, ZNF484, DNAJC4, CRACR2A, URB1, DRC10, BTRC, GCHFR, PPM1L, PHETA2, LRMDA, SLC25A35, PRKAG1, MRPL1, GDPGP1,
FANCF, RNF20, ETS2, RPRD1A, SEC24B, KIF3B, CENPM, CEPT1, FPR1, TMEM119, FABP6, TOR1AIP1, CAST, HNRNPA3, JAGN1, GEM, SLCO1A2, ZNF106, HILPDA, ACVR1B, ENOX2, XAB2, SPATA7, CHD7, CPSF2,
MRPS11, HSPA8, LLGL2, RPAP3, PTPN22, PA2G4, RPL27A, SCD, SPRED2, GNS, C11orf24, MMS22L, ARFGAP2, AHCYL2, INTS6, G2E3, HNRNPA0, ARHGAP45, MYC, FANCD2, EIF4ENIF1, HASPIN, TBCB, KCNA2, BPGM,
ESCO1, EBF1, F2RL1, COX20, FBXO4, RAB3GAP2, CALM2, HEXIM1, RPL10, KRTAP6-1, SLC35A1, ABL2, EPB41L3, TMEM63A, BRPF3, SRP68, ARID3A, SPATA12, ZNF630, LDHB, CSPP1, AICDA, NAA20, PLBD2, GAB1,
DYM, CCDC112, CLN3, CACNB1, ZBED8L, SLC37A2, C4orf17, UPP1, AOAH, THAP5, TIMM10B, DICER1, MCMBP, GOT1, DOCK9, CD93, RAB18, SCLT1, NDUFA5, RIGI, POP7, USP3, PPM1F, MYO3B, VCAM1,
WDR89, SETX, NUP160, BTBD16, GBA1, FPR2, GLT8D1, KLF14, IRAK1BP1, BMF, BTBD10, MCM10, ATP6V0E2, MAP3K2, KMT2D, LY6K, SH3BGRL3, PEA15, XYLT1, SMAP2, UBQLN1, P2RY14, DDX6, ZC3H6, SQLE,
ITGA4, MTMR10, SSUH2, INIP, KTN1, PFKM, FDXACB1, SNX15, CYTIP, DNAJC7, EIPR1, CXCR3, KHNYN, CCDC13, KDELR2, DNAL4, SLC39A9, ESAM, RSPRY1, CFAP263, MTERF1, DNAH3, LSM8, TKFC, POLR2I,
SP140, AFTPH, ANKRD53, SCO2, ZBTB7C, MC4R, ATP6AP1L, PGAP2, ZNF394, INCA1, PRG3, FSTL1, PALM2AKAP2, PLK4, ATOSA, ZNF791, PXYLP1, AFG2B, GUSB, ADAMTSL5, CEBPG, CDKL5, PIN4, TAB2, ARK2N,
NFYC, APBB1IP, RFPL2, SLC67A2, RAPGEF4, ZSCAN9, TRAPPC2L, SMIM7, IQCE, PDSS2, ACCS, PPIB, TGFBR2, PLK2, CD55, ECI1, CRH, FHIP2B, SLC15A2, DIMT1, NFKBIA, VRK3, AKR1B15, EMC3, UCP2,
SNX31, TVP23A, ZNF26, LMOD2, PUF60, CHMP2B, SDHAF1, CPNE6, KATNAL2, HRH4, NOC3L, ZBTB32, REL, TPCN1, PLXNA4, ERLN, CCL17, RAP2B, UIMC1, WDR53, DYRK4, MPP1, WDR83, MAML1, PPP6R3,
STT3A, DGLUCY, TMED4, NIPAL4, PAPSS1, IGSF10, SARNP, ZNF672, PITRM1, RPS23, GGCT, TMSB4X, TOMM40L, SIDT2, ATF4, FKBP9, TEX38, MRPS25, SLC25A15, RPS14, DPH6, MAN1B1, ZC3H8, GNL1, TEX36,
ABRAXAS2, ATP13A1, DEPDC4, OS9, FHIP1A, SEPTIN1, TRIM66, C19orf38, ZNF224, GRIK3, NUB1, IFITM5, NCKAP1L, GIMAP2, SPAG1, QKI, MASTL, LRRC27, PAIP2B, PSME3IP1, CGAS, TAX1BP1, PRPF40A, ING4, LPGAT1,
SUPT16H, NDC1, RAD1, NCOA3, EEF1B2, HGD, PJVK, LAMB3, C4orf33, FKBP2, CERS6, EPS8L3, RPS7, GMDS, FAM76B, FGD2, DYNLT4, ZNF366, RNGTT, DMXL1, BUD13, RGS14, NAAA, TUBA4A, S100A10,
ACKR2, NCAPG2, NDUFS1, MRC2, C15orf61, DCUN1D3, SP110, SH3BGRL, LUC7L2, APEX2, ZNF611, ARNT2, IGF2BP1, ALDH1A2, IRAK4, PLXNC1, ADGRF2P, SGPL1, PPP5C, NFKB2, PAXX, TTC39A, RPS27A, TRIM33, P2RX5,
NDUFV3, SPEN, RFC4, DRAM1, PLB1, SON, TMUB1, MX2, ALDH4A1, CUL2, LINC03040, CHD9, UBE4A, MRPL47, PCARE, FNDC7, IPO5, ATP13A2, EPSTI1, ZNF70, RAB30, TASOR, FAM120AOS, FAM222B, RPS13,
MECR, RPL23, ZNF267, TSC22D4, MRPL48, SLC16A1, CD36, MTHFS, MACROH2A1, CHKA, DPAGT1, CD244, BRCC3, BRI3, ATP1A2, ONECUT1, MLH1, NSL1, SNAP47, MGME1, RWDD2A, OGG1, KCTD10, SS18, PES1,
SIRT6, GCC1, PGAM5, ZKSCAN2, GRHPR, HERC1, DNM1, ADAM15, STPG1, KMT2A, RPS27, LIN54, ARRDC3, SFI1, PTPN1, ITPA, OGFOD1, IP6K2, GCA, LAMA5, TNFSF15, ERF, SMC6, CENPW, GTF2E2,
RIMOC1, BBOX1, TBC1D4, BTF3, MED22, GRB14, RGP1, LTB4R2, POP4, KCNJ15, ZCWPW2, TNKS, GIGYF2, NR6A1, CD180, CEP95, ST7L, IDH3B, GALNT10, HERPUD2, SRRD, CD274, MYL12A, ARFGEF1, DAGLB,
POPDC2, PLA2G15, TIFA, ZNF766, AMN1, FIBP, LRRC36, TRDJ1, DDX5, MTHFSD, PROS1, RNF207, CHD1, TFB1M, ACOX3, PPP1R37, WWOX, DCAF11, PARP15, NKAPL, PDCD6IP, CHPF2, TEP1, SLC39A6, GAS7,
DUS2, PRR14, PIK3CA, PTPN4, STRADB, TEX261, ITGAV, CTSC, STRN4, AGPAT5, NOTCH4, NGRN, LFNG, OXSM, GTF2H3, LACTB2, SP2, ARHGAP9, PUDP, ABR, ASPHD1, SUSD1, RND1, AP3B2, ZNF585B,
EP400, NRCAM, TWF2, XPNPEP3, DHDDS, NPTN, MAK, ELF4, PRSS27, EMILIN1, SDC1, ARPC2, RIC8A, PIGC, KIF2C, SEC11A, PHACTR1, TMEM129, TRAV34, RECQL, RASL10B, STAG3, HIF1A, HACD3, REV1,
BSPRY, SLC35E4, FAM131B, RPP25L, THG1L, FAF1, ARHGAP24, E2F4, ARHGAP18, GGT6, TMIGD3, EIF2AK1, DGKG, PUM3, RNF167, CFAP20DC, LSP1, CLCN2, FANCL, IRF8, SIL1, DHX8, SPAG6, ATP6V0B, PRRT2,
NRARP, KLRG1, GOLGA1, SOCS4, PMFBP1, POU6F2, UBXN11, TCHP, NECTIN1, VIRMA, SLC8A2, ZDHHC13, MMACHC, PIBF1, AHCYL1, ELP3, CXXC1, CFAP20, STAT6, GRM7, HADHB, ZFC3H1, NFKBID, TRIM65, TYROBP,
ELMO1, TDG, GDPD1, TMEM263, NEDD4L, RPL26L1, CDC123, BOC, CDK7, SLC2A11, FZD6, ZNF446, SLC15A4, GALNT8, SERPINB8, ZNF384, UFSP2, DNAAF5, MAPT, IL18BP, ZNF251, HYAL2, KIAA0753, IQCH, CROT,
ARHGEF2, ARPC5, ATAD3B, DNAJB13, DUT, C18orf21, CRY1, WDR5, ZNF804B, ZFR, CHD2, RAB4B, DOCK2, NSD3, HTR3A, COX15, TIMM23, EYA2, EFHD2, GYPC, CC2D1B, PCDH20, NAA80, DPY19L1, NEK11,
CFAP53, LZTS3, ZNF641, SEL1L, MED30, RPS16, MYBPC2, LYL1, CEP70, CD207, RGS18, CASTOR1, ZNF219, HMGA1, ARHGEF12, SCIMP, TRPT1, MMP25, IRAK2, CLECL1, EPHB1, ATG7, AMOTL2, VPS41, HNRNPUL1,
MBD5, AKT1S1, RGS10, LCK, ZBTB40, AP2A1, FUZ, DRC12, PNPLA8, GOLGA2, NCAPG, PARP14, MOBP, LPP, CD300LD, LRRC28, PET100, SEMA5B, UQCR10, B4GALT5, PPM1G, CFP, MGAT5, JOSD1, CTDSPL2,
HDAC1, GPR55, SMC5, VASH2, CARNMT1, GTPBP10, KIF2A, ZSCAN2, PPP1R21, TTF2, CLTC, POLR3H, RGS9, SIVA1, ADGRF1, COG5, TMEM116, BHLHA15, NTAQ1, RSL1D1, CNOT8, CKS1B, NES, PLAGL1, DPP9,
TENT2, BLOC1S5-TXNDC5, ALOXE3, MARS1, PMS1, PRH1, UMODL1, DNAI1, CRADD, ATXN7, MICAL3, ZBTB44, TM9SF1, UQCRH, CSKMT, PAQR7, MT-ND1, MBD2, SNX22, MUC20, UNC79, ODF4, RARA, ZZZ3, VARS2,
MEF2D, BRD3OS, ZNF684, C8G, WASL, DDB1, SHISAL2A, RHEBL1, TMEM208, EIF2D, OLFM2, RNF41, OSGIN2, ANKRD13C-DT, KRTCAP3, SVOP, TMEM181, RFC1, DGKA, MGAT2, URM1, CEP15, TBXAS1, LIF, KATNAL1,
YIPF3, RNF170, KNSTRN, SAP30L, SPN, DYNAP, MGAM, TMPRSS6, NOL11, CFAP57, TFAM, RPL19, LANCL2, FNTA, RNF5, SKP2, DAND5, LRP6, HECTD1, GPR88, CRK, MFN1, MRPL53, KIF18B, KLHL26,
SEPSECS, MSL3, DLGAP4, GTF3C6, CPO, PPP1R2, MCF2L, SYS1-DBNDD2, NRSN2, ARHGAP12, ANO6, ERFL, FBXL5, FBXO24, MAP4K1, MPHOSPH8, SMG1, MAZ, TRIM14, L3MBTL2, IFT52, GRAP2, IGFBP4, POLQ, TBX4,
IL5RA, AP3B1, SLC41A1, DIPK2A, NMRK1, ABCC1, HOXA3, CPEB2, C12orf42, KDM4C, SART3, CENPH, DDA1, COX6B1, DCC, PARD6A, ZNF668, MKRN3, UBE2Z, ADCK2, HDDC2, RPS6KA2, GON4L, PTPN23, ZC3H18,
IL17RB, RHOBTB3, GIT2, ABHD16A, ZNF264, ORAI2, TBC1D15, SERPINB2, RC3H2, IL12RB1, FAM156A, PRCP, HSPA6, PHTF2, KRR1, NEK9, CTDSP2, ATG16L2, MPEG1, TMEM41B, CA3, HAP1, PPP1R10, TMEM247, UBP1,
PLCB2, ATAD2B, EEF1A1, TBC1D8, BBS10, TNC, TRAJ53, TMA7, EPHB6, TSPOAP1, UGGT1, MACF1, IRF2BPL, C10orf143, VWF, TRAM1, ERAP2, APOBR, SMUG1, RPL10L, NUBPL, DNTTIP1, DPH1, CARD19, SPRTN,
TMEM106C, MCM6, PISD, TAMM41, VNN2, VPS45, EFHC1, SUMO1, CFLAR, GCNT3, RUBCN, CADPS2, MEF2C, ZNF621, PIP4P1, BTLA, H2AC4, SNCG, SLC25A23, SMIM14, FIS1, IK, BST2, ETAA1, CD2BP2,
NABP1, MYO1C, UBA5, MYO1A, ZNF780A, DMPK, HSPBP1, HNRNPF, PIK3R2, DYNC2H1, ZNF385A, PPCS, CD3D, NR1H3, DCPH1, SLC25A46, PARVB, WDR59, ZNF182, CPVL, FBXO38, UQCC6, HNRNPH1, IFT57, EPN1,
USP1, RAPGEF6, SYNJ1, KAZALD1, HPS4, CIC, LILRB3, TPM2, MMP7, SYVN1, BOD1L1, SIPA1L1, MMP26, NAV3, TLCD1, TXNDC9, CERS2, GAS2, C1orf232, POLDIP3, CAPZA2, NFAT5, IER2, ABLIM3, ZNF839,
FAM91A1, PTPN14, PLCD3, NR0B2, COX14, TFEC, CCL22, COQ10B, GPR183, AMPD3, PRRG2, GALNT3, NUP155, SDC4, TCTN3, SYPL1, PRXL2A, PHRF1, PLD3, ZFYVE16, TREML2, MIR9-1HG, KYNU, ARPC3, PSMB3,
CAPN8, EBI3, RIPOR1, CD19, EIF3M, CCDC117, PTOV1, TOB2, PGM5, MICOS10, FBLL1, IGFLR1, CASP8, DKKL1, FAM193A, NT5DC4, CD1E, ANKRD22, IRF9, TMEM72, MAPK10, DROSHA, REM1, ARMH1, WDR13,
TRIM25, C3orf86P, LAMP1, FEN1, MLXIP, CNPPD1, PTBP3, BCL7A, PRR12, CAAP1, CLEC6A, C19orf48P, ELF1, ZBTB20, FTCDNL1, TPM1, TRADD, NUP50, ST3GAL6, RGS16, NR3C1, ANKRD12, KCNN3, HAUS5, CARS2,
MRPL58, BZW2, MOCS3, TMEM68, ENKD1, DYNLT3, RAB32, HLA-F, EPB41L5, PRKAG2, TSPAN4, CHD6, DCAF16, ACKR4, TMEM165, SHOC2, SZT2, NAPEPLD, COG4, CUL7, VPS4B, TRAF3IP2, PIK3CD, UGP2, CCL15,
FRAT1, EMC6, PLEKHA8, RBBP4, ADSL, DCP2, OAS3, GAPT, SLFN13, MBNL3, MRPS14, MKI67, PELI2, MRPL27, HIPK1, NME7, PHC2, RFC5, FANCI, C2orf42, RND3, VPS29, SYNE2, KIF4A, EIF3B,
RYR3, AP1M1, CTC1, SMARCAD1, OAZ3, PPP3R1, H2AC11, ARHGAP22, ANKRD44, ZNF397, PSTPIP2, CBLN3, C3orf38, P2RY8, PLEKHA6, ACTR3, TAF7, ALAD, H1-5, HIGD2B, SMG5, SBNO1, CD79A, DZIP3, COPG2,
MICOS10-NBL1, GNB3, RRP7A, TSG101, PPP2R1A, RPL28, PSD4, GPN3, GTSF1, ZNF45, TECPR2, SAR1A, ACADVL, CD300A, LARP1, XPO1, ZBTB45, TTLL4, ALDH2, LRRC8C, EFCAB6, NUGGC, RNASE6, PRKCI, DOP1A,
CCNYL1, AAGAB, SMAP1, TMC4, STK17B, CCNE2, ZNF653, STIP1, RAB40C, FOLR3, LSR, SLC24A5, DENND2B, HCK, GABRA6, MS4A1, HMMR, EPS8, ANKS3, INPP5B, SNRPG, GTF2IRD1, CIITA, KLHL33, CFAP184,
DUSP22, MTAP, CDCA7L, RHOT2, PPIA, FAM220A, LECT2, ZMAT3, SMIM13, SLC51A, ARL5A, PTS, CCR10, CHST14, DENND2D, ESD, FZD7, UBE2H, SEC24C, MED18, PPT1, VRTN, SMPD4, CCDC7, RPL7A,
PRADC1, ADARB2, ESR1, COX11, PRKAR1A, HTT, PALB2, ACAA1, GPATCH2, SOWAHD, CLIC1, PLXDC1, NOP56, ISG20L2, RBM4, ACTL6A, SEC14L1, OXER1, ARMH4, KRTAP20-4, ASXL2, CEP128, WDR25, IL6, FNBP1,
LRPPRC, MIS12, ASNS, MAP3K8, APOC4, KDM1B, YJU2B, RAD52, SLC39A5, LRTOMT, KPNA5, RIPOR2, GABARAP, ARHGAP1, ZMYND12, HOXA7, FOSB, CHAMP1, PNKP, VILL, PBRM1, SCAMP1, FBXL13, PRAG1, DCTN1,
C11orf98, RGS3, UBAC2, CD68, APOL4, ACD, BRF1, UBE2D2, NCOR2, HSPE1, MAP3K1, SLC9D1, CAPN14, U2AF1L4, MAP3K14, LAMA3, TMEM65, LRCH4, MED6, SPRED1, CDKN2D, CAMTA2, TDO2, TNS1, IKBKE,
FZD1, NUP153, PACSIN2, IRF2BP2, SECISBP2L, IGFL3, STBD1, MCFD2, APOM, INTS1, USP4, COQ9, IRAG2, INTS15, CD81, CABIN1, MAPRE2, EYA3, BRCA1, TRABD, COG8, SMIM43, SRRM3, LAPTM5, ASPHD2,
ZNF273, ZNF3, EHF, EXOC8, VDAC1, LARP7, SIRPB2, CDC25B, TRIM34, PRDM1, TRDMT1, TOMM34, FMR1, WRAP53, LYRM1, NPAT, IBA57, RABEP2, ALDH3A2, SUCLA2, KMO, PIP5K1B, CIAPIN1, DDX3X, PKIA,
NINJ2, KRT78, SCRT1, RNF4, BCL6, SPAG7, SCFD2, MZB1, PLSCR1, CANT1, PLEKHA7, DLL1, CCDC68, FXYD7, RHOJ, PALS2, TRIB1, FBXL18, ARPC1B, ATF7, VAV2, HNRNPR, TRIP10, LARP4B, FKBP14,
MTTP, SORL1, RIC1, CFAP126, SLC41A3, GALNT7, HOXA13, SPP1, DENND1B, INPP5D, C3, ACSL6, CORO1C, CCDC91, LRRC41, IGF1R, DAB1, FAM53C, HGF, PTPRK, RMND1, DCAF4, PRMT1, STX2, SLC15A3,
THAP10, TMBIM6, KCNS2, S100A11, FSBP, NCBP2, CHCT1, RGL2, TRIB3, SEC63, APBB3, TCP11L2, SRSF1, EMG1, WNT10A, SPG7, NPLOC4, SPATA4, IRF1, ADTRP, FGL2, CHTOP, TPBG, PCBD2, XPC,
HIP1, CHLSN, GPR150, SRSF6, ACYP2, MTUS2, ARHGAP31, FSCN1, GLIPR1, COPS5, DAD1, FAM110A, SANBR, GEN1, ACACB, CREBZF, TTC21B, SSBP2, ZNF532, BNIP3L, FGD5, MSANTD2, SEMA3C, ZC2HC1A, DNAAF8,
JUNB, CWC15, OLFML2A, GALNT4, TBC1D17, RAB33B, NEK8, RHBDD3, SMPD1, DUSP2, RPS20, OAZ1, DNAJB1, DNASE2, RAB1A, HACL1, FIG4, COLGALT2, TRAK2, SPRR2A, HMGCL, USP15, SLC25A32, STOML1, RBM25,
HAUS8, DCLRE1C, IL10RB, FXR2, GCSAM, SCYL3, PSENEN, EHD3, RTKN, C11orf91, PDAP1, CDC45, ZNF317, SMIM26, THOC1, MGAT1, DCAF1, TP53I11, ZNF821, PIGP, MYL12B, MFN2, RPL7, RTRAF, SPRING,
MOB1B, MSRB1, PSMA5, ESPNL, SPAG4, PDXDC1, TRAF3IP3, TLR6, DHX34, NDUFC2, TSPAN14, MDFIC, WASHC5, KLRK1, TTC8, CREM, SCP2, IL23A, CYB5R2, DNAJC1, CNOT9, FFAR1, DOCK10, CALM1, MRPL49,
HNF1B, INO80, H1-4, AMPD2, ATPSCKMT, SH3BGRL2, KTI12, DIAPH3, G0S2, ZAR1L, PSMD7, ENO3, H1-2, CBY1, CYBC1, AGBL5, POLE, TOLLIP, SLC17A7, OMA1, NDUFA2, PPFIBP2, RPS18, FIP1L1, VMAC,
CLEC4C, GPR137, NRF1, UQCC2, RELL2, B2M, RASA3, UBE2M, ASAP1, AGPAT1, EFHD1, PYCR3, ATP5F1B, SERPINB6, STX6, HOXC9, NEDD8-MDP1, MORC3, LAMTOR4, NBEAL1, FBXO45, SQOR, KLHL27, CCNG1, RECQL5,
FCAMR, MIA3, VPS16, TRAJ25, ERCC6L2, CTNNB1, BCAS3, APLF, PGBD5, SCNM1, CACNA2D4, SERPINB1, BAD, DHRS9, DDHD1, NOP53, BBIP1, PROSER3, BICDL1, ATRX, MARK2, GPR6, MZF1, NDUFS2, SETD1B,
RAF1, ZNF512, MYCN, OSBPL11, DNAJB9, LARS1, CYP1B1, TTI2, RETREG2, KRABD4, PKN2, ARMH3, WBP4, BRINP2, LPCAT1, FBXW5
